Organism: Mus musculus
Source: miEAA, GO Annotations indirect mature

microRNAs (49):
mmu-let-7d-5p, mmu-miR-106a-5p, mmu-miR-122-5p, mmu-miR-124-3p, mmu-miR-132-3p, mmu-miR-135a-5p, mmu-miR-142a-5p, mmu-miR-15a-5p, mmu-miR-16-5p, mmu-miR-17-5p, mmu-miR-181a-5p, mmu-miR-1904, mmu-miR-1a-3p, mmu-miR-200b-3p, mmu-miR-204-5p, mmu-miR-206-3p, mmu-miR-207, mmu-miR-20a-5p, mmu-miR-212-3p, mmu-miR-21a-5p, mmu-miR-30a-5p, mmu-miR-30d-5p, mmu-miR-320-3p, mmu-miR-329-3p, mmu-miR-342-3p,
mmu-miR-34b-5p, mmu-miR-362-3p, mmu-miR-377-3p, mmu-miR-381-3p, mmu-miR-452-5p, mmu-miR-466b-5p, mmu-miR-466c-5p, mmu-miR-466f-3p, mmu-miR-466h-3p, mmu-miR-466i-3p, mmu-miR-466o-5p, mmu-miR-466q, mmu-miR-467f, mmu-miR-495-3p, mmu-miR-5101, mmu-miR-511-3p, mmu-miR-541-5p, mmu-miR-544-3p, mmu-miR-568, mmu-miR-6516-3p, mmu-miR-669c-3p, mmu-miR-669e-3p, mmu-miR-672-3p, mmu-miR-876-5p

microRNA set: positive regulation of receptor binding (GO:1900122)
